# negative regulation of circulating fibrinogen levels (GO:0061754)

Organism: Homo sapiens
Source: miEAA, GO Annotations mature

microRNAs (4):
- hsa-miR-29a-3p
- hsa-miR-29b-3p
- hsa-miR-29c-3p
- hsa-miR-409-3p
